STAT6 (signal transducer and activator of transcription 6) (part 2 of 2)
Homo sapiens, TFLink, small- and large-scale evidence

Targets, continued:
MTAP, MTARC2, MTERF1, MTERF2, MTERF3, MTF1, MTF2, MTFR2, MTHFD1L, MTHFR, MTHFSD, MTIF3, MTMR11, MTMR14, MTNAP1, MTO1, MTOR, MTPN, MTR, MTRFR, MTRNR2L13, MTSS1, MTURN, MTX3, MUC20,
MUS81, MVD, MX2, MXD1, MXD3, MYADM, MYBPC1, MYC, MYCBP2, MYCL, MYCN, MYCT1, MYG1, MYH9, MYL12B, MYL5, MYL6, MYL6B, MYLK3, MYNN, MYO18A, MYO19, MYO1D, MYO1E, MYO1H,
MYO9A, MYO9B, N4BP1, NAA15, NAA35, NAA38, NAA80, NAAA, NABP1, NACA, NADK, NAE1, NAGK, NAGPA, NALCN, NANOS3, NANP, NANS, NAPA, NARS1, NASP, NATD1, NAV1, NAV3, NAXD,
NBL1, NBN, NBR1, NCAPD2, NCAPG, NCBP2, NCBP2AS2, NCDN, NCF2, NCF4, NCLN, NCOA4, NCSTN, NDC1, NDE1, NDEL1, NDFIP1, NDUFA11, NDUFA12, NDUFA2, NDUFA7, NDUFA9, NDUFAF1, NDUFAF3, NDUFAF4,
NDUFAF5, NDUFB1, NDUFB3, NDUFB5, NDUFB9, NDUFC1, NDUFS3, NDUFS6, NDUFS7, NDUFS8, NECAB3, NECAP1, NECAP2, NEDD9, NEK10, NEK11, NEK8, NEK9, NELFE, NEMP1, NEURL2, NEUROD4, NF1, NFAT5, NFATC1,
NFE2L1, NFE2L2, NFIB, NFKB1, NFKBIA, NFKBIL1, NFKBIZ, NFS1, NFX1, NFYC, NIBAN3, NICN1, NIF3L1, NIFK, NINJ1, NINJ2, NIP7, NIPAL1, NIT1, NKAPD1, NKAPL, NKD1, NKG7, NKIRAS1, NKTR,
NKX2-5, NLE1, NLK, NLRC5, NLRP2, NLRP3, NLRP6, NMD3, NME1, NME2, NMRAL1, NMT1, NMT2, NNT, NOA1, NOC3L, NOCT, NOL11, NOL6, NOL8, NOP10, NOP14, NOP16, NOP58, NOPCHAP1,
NOSIP, NPAS1, NPAT, NPB, NPC1, NPC2, NPL, NPM1, NPRL2, NPRL3, NPTN, NR1H2, NR2C2AP, NR3C1, NR4A1, NR4A2, NR4A3, NR5A2, NR6A1, NRBP1, NRDC, NRL, NRXN3, NSA2, NSL1,
NSMAF, NSMCE1, NSMCE2, NSMCE4A, NSRP1, NSUN3, NSUN4, NSUN6, NT5C, NTAQ1, NUCLEOLIN, NUDC, NUDCD1, NUDCD3, NUDT15, NUDT18, NUDT21, NUDT22, NUDT4, NUDT4B, NUDT5, NUDT9, NUMB, NUP107, NUP153,
NUP205, NUP210, NUP35, NUP37, NUP42, NUP43, NUP54, NUP62, NUP85, NUP88, NUP98, NUSAP1, NUTM1, NWD1, NXPH1, OAS1, OAS2, OAZ1, OCC1, OCIAD1, OCIAD2, ODAD1, ODC1, ODR4, OFD1,
OGA, OGFOD1, OGFOD2, OGT, OIP5, OLR1, OPA3, OPRM1, ORC1, ORC4, ORMDL3, OSBPL10, OSBPL9, OSCP1, OSER1, OSGEP, OSGEPL1, OTUD1, OTUD3, OTUD5, OTUD6B, OXA1L, OXR1, OXSR1, P2RY10,
P2RY12, P2RY8, P4HA1, P4HA2, PA2G4, PAAF1, PAAT, PABIR3, PABPN1, PACC1, PACSIN2, PAFAH1B2, PAFAH2, PAICS, PAIP2B, PAK1, PAK4, PALD1, PALLD, PAN2, PANK1, PANK3, PANO1, PAPOLA, PAPPA2,
PARP10, PARP16, PARP2, PARP8, PARP9, PARPBP, PATL2, PAWR, PBX1, PC, PCBP2, PCDH1, PCF11, PCGF3, PCIF1, PCLAF, PCM1, PCMT1, PCMTD1, PCNA, PCNP, PCSK4, PCSK5, PDCD11, PDCD1LG2,
PDCD6, PDCD6IP, PDE11A, PDE4D, PDE6D, PDE8B, PDHA1, PDIA4, PDK2, PDP2, PDS5A, PDSS1, PDZD2, PEA15, PEAK1, PECAM1, PELO, PER1, PET100, PEX13, PEX5, PEX6, PFKFB2, PFKM, PFN4,
PGAM5, PGAP2, PGBD2, PGBD4, PGGT1B, PGLS, PGM3, PGRMC2, PHAF1, PHB2, PHC1, PHC3, PHF1, PHF12, PHF23, PHF5A, PHF8, PHLDA1, PHLDB1, PHLPP1, PHOSPHO2, PHPT1, PHYH, PI16, PIBF1,
PICALM, PIGC, PIGK, PIGN, PIGW, PIGX, PIH1D1, PIH1D2, PIK3C2B, PIK3CA, PIK3IP1, PIK3R1, PIK3R2, PIK3R3, PIK3R4, PILRB, PIM1, PIMREG, PIP4P1, PIP4P2, PIPOX, PISD, PITPNB, PITPNM2, PKIA,
PKIB, PKM, PLA2G6, PLBD1, PLCG2, PLCL1, PLCL2, PLCXD2, PLD3, PLEC, PLEK, PLEKHA3, PLEKHA7, PLEKHB2, PLEKHJ1, PLEKHM3, PLK2, PLK4, PLOD1, PLPP6, PLXDC1, PLXDC2, PLXNC1, PLXND1, PMEL,
PMFBP1, PML, PMM1, PMM2, PMVK, PNISR, PNN, PNP, PNPLA8, PNRC1, POC1A, POC5, POGLUT1, POLD4, POLDIP3, POLE4, POLG, POLG2, POLI, POLQ, POLR1C, POLR1D, POLR2A, POLR2E, POLR2I,
POLR3B, POLR3D, POLR3E, POLR3GL, POLRMT, POMP, POP7, POPDC2, POR, POU2F1, POU5F2, PPA1, PPA2, PPAN, PPARG, PPAT, PPCDC, PPCS, PPEF1, PPFIA1, PPFIA4, PPIA, PPIB, PPIH, PPIL3,
PPIP5K2, PPM1G, PPM1H, PPM1L, PPM1N, PPME1, PPP1R10, PPP1R11, PPP1R12A, PPP1R13B, PPP1R13L, PPP1R15A, PPP1R15B, PPP1R16B, PPP1R18, PPP1R2, PPP1R21, PPP1R8, PPP2CA, PPP2R1B, PPP2R2A, PPP2R3C, PPP2R5E, PPP3CA, PPP3R1,
PPP4C, PPP4R3A, PPP4R3B, PPTC7, PPWD1, PRAM1, PRC1, PRCP, PRDM1, PRDM10, PRDM2, PRDM8, PRDX1, PRDX2, PRDX6, PRELID3A, PRH1, PRKAB1, PRKAB2, PRKCD, PRKCE, PRKCH, PRKCI, PRKD3, PRKDC,
PRKRIP1, PRMT1, PRMT5, PRMT7, PRNP, PROKR1, PROSER3, PRPF31, PRPF38A, PRPF4, PRPF40A, PRPF40B, PRPF8, PRPSAP1, PRPSAP2, PRR13, PRR14L, PRR3, PRR4, PRRC1, PRRC2A, PRRC2C, PRRG2, PRSS22, PSD,
PSIP1, PSMA1, PSMA2, PSMA3, PSMA4, PSMA5, PSMA8, PSMB1, PSMB10, PSMB3, PSMB4, PSMB6, PSMB7, PSMB8, PSMB9, PSMC2, PSMC3, PSMC4, PSMC5, PSMD12, PSMD2, PSMD3, PSMD4, PSMD5, PSMD7,
PSMD8, PSME3, PSME3IP1, PSMG2, PSTK, PTBP3, PTDSS1, PTEN, PTGER4, PTGES3, PTGFRN, PTGS2, PTK2, PTK6, PTMS, PTPA, PTPMT1, PTPN1, PTPN22, PTPN4, PTPN6, PTPRF, PTPRO, PTRH2, PTRHD1,
PUF60, PUM1, PUM3, PURA, PUS1, PUS10, PUS3, PXDNL, PXK, PYM1, QPCTL, QRICH1, QSER1, QTGAL, QTMAN, QTRT1, RAB11A, RAB11FIP2, RAB11FIP4, RAB13, RAB18, RAB26, RAB28, RAB30, RAB35,
RAB39A, RAB3D, RAB3GAP1, RAB3GAP2, RAB5A, RAB5IF, RAB7A, RABEPK, RABGAP1L, RABGGTA, RABIF, RABL3, RAC2, RACGAP1, RAD1, RAD17, RAD21, RAD50, RAD51, RAD51B, RAD51C, RAD52, RAD54L, RALBP1, RALGAPA1,
RALGDS, RALY, RAMAC, RANBP2, RANBP3, RAP1GAP, RAP2A, RAPGEF3, RAPGEF6, RARA, RARS1, RASA1, RASGRP2, RASGRP3, RASGRP4, RASSF7, RBBP4, RBBP5, RBBP7, RBFA, RBIS, RBKS, RBL1, RBM12B, RBM15,
RBM17, RBM22, RBM23, RBM26, RBM27, RBM28, RBM39, RBM4, RBM45, RBM47, RBM4B, RBM7, RBM8A, RBMS1, RBMXL1, RC3H1, RC3H2, RCAN1, RCAN3, RCC1, RCC2, RCCD1, RCHY1, RCL1, RCOR3,
RDH13, RDH14, REEP6, REG3G, RELCH, REPIN1, RER1, RERE, REXO2, REXO5, RFC1, RFC5, RFFL, RFT1, RFX7, RGL2, RGL4, RGS1, RGS10, RGS12, RGS18, RGS9, RHBDD1, RHBDD3, RHEBL1,
RHEX, RHNO1, RHOA, RHOBTB3, RHOG, RHOH, RHOT1, RIBC1, RIBC2, RICTOR, RILPL2, RIMKLB, RIMOC1, RIN3, RIOK2, RIOK3, RIPOR1, RIPOR2, RITA1, RLF, RLIG1, RLIM, RMDN3, RMI1, RMND1,
RNASEK, RNASEK-C17orf49, RNF111, RNF121, RNF125, RNF13, RNF139, RNF166, RNF167, RNF187, RNF220, RNF34, RNF6, RNFT1, RNFT2, RNH1, RNPC3, RNPEPL1, RNPS1, RO60, ROBO3, ROCK1, RPA1, RPA2, RPA3,
RPAIN, RPAP1, RPAP2, RPF1, RPF2, RPGRIP1, RPGRIP1L, RPIA, RPL10A, RPL11, RPL15, RPL17, RPL17-C18orf32, RPL18, RPL21, RPL22, RPL23A, RPL24, RPL26, RPL26L1, RPL27, RPL27A, RPL29, RPL31, RPL32,
RPL34, RPL36, RPL37, RPL37A, RPL38, RPL4, RPL6, RPL7A, RPL9, RPLP0, RPLP1, RPP38, RPP40, RPRM, RPS11, RPS12, RPS14, RPS15, RPS15A, RPS18, RPS19, RPS20, RPS23, RPS25, RPS26,
RPS27, RPS27L, RPS28, RPS29, RPS3A, RPS4X, RPS6, RPS6KA1, RPS6KA2, RPS6KA5, RPS7, RPS8, RPS9, RPSA, RPTOR, RPUSD4, RRAGC, RRBP1, RRP12, RRP15, RRS1, RSBN1L, RSF1, RSL1D1, RSL24D1,
RSPH3, RSPH4A, RSPRY1, RSRC2, RSRP1, RSU1, RTCA, RTF2, RTKN2, RTN4, RTTN, RUBCN, RUFY3, RUNDC3B, RUNX1, RUVBL1, RWDD2A, RXRB, S100A11, S100A9, S100PBP, SACK1E, SACM1L, SAE1, SAFB,
SAMD13, SAMSN1, SANBR, SAP18, SAP30, SAR1A, SARS2, SART1, SASS6, SAT1, SATB1, SBNO1, SBNO2, SC5D, SCAF11, SCAMP3, SCAMP5, SCAND1, SCAPER, SCFD1, SCFD2, SCIMP, SCML4, SCN4A, SCN8A,
SCNM1, SCOC, SCYL3, SDAD1, SDCBP, SDCCAG8, SDE2, SDF2, SDHC, SDR39U1, SEC11A, SEC11C, SEC14L1, SEC22A, SEC22B, SEC22C, SEC23B, SEC61B, SEC62, SEC63, SECISBP2, SELE, SELENOI, SELENOK, SELENOP,
SELP, SELPLG, SENP2, SENP7, SENP8, SEPTIN11, SEPTIN4, SEPTIN7, SEPTIN8, SEPTIN9, SERAC1, SERBP1, SERINC1, SERINC5, SERP1, SERPINE2, SERTAD1, SERTAD2, SESN1, SESN3, SET, SETD1A, SETD3, SETD5, SETDB2,
SETMAR, SEZ6, SF1, SF3A2, SF3A3, SF3B1, SF3B5, SF3B6, SFMBT2, SFR1, SFT2D3, SFXN4, SFXN5, SGIP1, SGK1, SGO1, SH2B1, SH2D2A, SH2D3A, SH2D3C, SH3BGR, SH3BGRL3, SH3BP1, SH3BP2, SH3BP5L,
SH3KBP1, SH3RF2, SHARPIN, SHLD1, SHOC2, SHPK, SHQ1, SHROOM3, SHTN1, SIAH1, SIDT1, SIDT2, SIGLEC12, SIN3A, SINHCAF, SIPA1, SIRAL1, SIRPB2, SIRT6, SIVA1, SKA1, SKA3, SKAP2, SKIC2, SKIC3,
SLA, SLA2, SLAMF1, SLAMF8, SLC11A1, SLC11A2, SLC12A2, SLC15A3, SLC15A4, SLC16A1, SLC16A13, SLC16A3, SLC16A6, SLC1A3, SLC20A1, SLC22A4, SLC24A1, SLC24A4, SLC25A11, SLC25A13, SLC25A16, SLC25A19, SLC25A22, SLC25A26, SLC25A31,
SLC25A32, SLC25A45, SLC25A46, SLC26A11, SLC26A4, SLC29A2, SLC2A11, SLC2A9, SLC30A5, SLC30A6, SLC31A1, SLC33A1, SLC33A2, SLC35A4, SLC35A5, SLC35B2, SLC35B3, SLC35D3, SLC35E2A, SLC36A1, SLC36A4, SLC38A10, SLC39A10, SLC39A4, SLC39A7,
SLC39A8, SLC39A9, SLC3A2, SLC41A2, SLC43A1, SLC44A1, SLC49A4, SLC4A11, SLC4A1AP, SLC4A7, SLC50A1, SLC52A2, SLC5A6, SLC60A2, SLC61A1, SLC6A16, SLC6A6, SLC7A6OS, SLC9A8, SLCO2B1, SLFN11, SLFN5, SLFNL1, SLIRP, SLMAP,
SLU7, SLX9, SMAD2, SMAD3, SMARCA2, SMARCA5, SMARCC2, SMARCD1, SMARCD2, SMARCD3, SMC1A, SMC1B, SMC4, SMG1, SMG5, SMG6, SMG7, SMIM12, SMNDC1, SMUG1, SMYD1, SMYD3, SMYD5, SNAI3, SNAP23,
SNAPC3, SNAPC5, SND1, SNED1, SNIP1, SNRNP200, SNRNP35, SNRNP48, SNRNP70, SNRPA, SNRPA1, SNRPC, SNRPD2, SNRPE, SNRPF, SNRPG, SNU13, SNUPN, SNX1, SNX13, SNX14, SNX16, SNX17, SNX27, SNX31,
SNX8, SOAT1, SOCS1, SOCS2, SOCS3, SOCS5, SOD2, SON, SORT1, SOX12, SOX6, SP110, SP2, SP4, SPAG16, SPAG17, SPAG5, SPAG7, SPAST, SPATA13, SPATC1, SPDL1, SPECC1, SPG7, SPHK2,
SPINK4, SPINK5, SPINT2, SPOCK2, SPON2, SPOP, SPRED1, SPRING, SPRTN, SPRYD7, SPTAN1, SQSTM1, SRA1, SRCAP, SREBF2, SREK1, SREK1IP1, SRFBP1, SRGN, SRP14, SRP19, SRP54, SRP68, SRPRA, SRRM5,
SRRT, SRSF10, SRSF11, SRSF2, SRSF5, SRSF7, SS18, SS18L2, SSBP1, SSNA1, SSR3, SSR4, SSU72, SSX2IP, ST13, ST3GAL1, ST3GAL5, ST6GAL1, ST6GALNAC3, STAB2, STAG1, STAG2, STAG3, STAMBPL1, STAP2,
STARD10, STARD4, STAT1, STAT2, STAT3, STAT4, STAT6, STING1, STIP1, STK11IP, STK17B, STK24, STK35, STK38L, STK40, STRADA, STRIP1, STT3A, STT3B, STX11, STXBP3, STXBP4, STYXL1, SUB1, SUCLA2,
SUGCT, SUGP1, SUGT1, SULT1B1, SULT6B1, SUMF1, SUN2, SUPT16H, SUPT3H, SUPT4H1, SUPT5H, SUPT6H, SUPT7L, SUPV3L1, SVIP, SYNC, SYNE1, SYNE2, SYNGAP1, SYNGR2, SYNJ1, SYNRG, SYS1, SYS1-DBNDD2, SYTL3,
SZRD1, SZT2, TACC1, TACC2, TADA3, TAF1, TAF10, TAF12, TAF15, TAF2, TAF3, TAF4B, TAF6L, TAF7, TAF9, TAF9B, TAFA2, TAGAP, TAGLN2, TAOK1, TAPBPL, TARBP1, TARBP2, TARDBP, TARS1,
TARS2, TAS2R14, TASOR2, TASP1, TATDN1, TATDN3, TBC1D1, TBC1D14, TBC1D15, TBC1D17, TBC1D19, TBC1D20, TBC1D23, TBC1D4, TBC1D5, TBC1D8, TBCB, TBCC, TBCCD1, TBCD, TBCK, TBK1, TBL1X, TBL1XR1, TBL3,
TBP, TBPL1, TBX3, TBX6, TCAIM, TCEA2, TCERG1, TCF3, TCF7L2, TCHP, TCP1, TCP11L2, TCTA, TCTN2, TDG, TDO2, TDP2, TDRKH, TEN1, TESK2, TESPA1, TET3, TEX10, TEX14, TEX2,
TEX264, TEX9, TFEB, TFPT, TFRC, TGFBR3, TGFBRAP1, TGIF1, TGIF2, TGOLN2, TGS1, THADA, THAP1, THAP2, THAP4, THAP5, THAP6, THAP7, THAP8, THAP9, THBS4, THNSL1, THRAP3, THRB, THSD4,
THTPA, THUMPD1, THUMPD3, TIAL1, TIGD5, TIMELESS, TIMM22, TIMM50, TIMM9, TIMMDC1, TINF2, TIPARP, TIPE1, TIPIN, TKFC, TLCD1, TLCD2, TLDC2, TLE3, TLE4, TLE5, TLL2, TLR10, TLR4, TLR5,
TM2D1, TM7SF2, TM7SF3, TM9SF2, TMBIM1, TMBIM6, TMC6, TMCO1, TMCO6, TMED1, TMED10, TMED2, TMED5, TMEM106B, TMEM116, TMEM123, TMEM126B, TMEM127, TMEM131L, TMEM141, TMEM144, TMEM14C, TMEM167A, TMEM167B, TMEM18,
TMEM183A, TMEM186, TMEM187, TMEM205, TMEM208, TMEM209, TMEM220, TMEM223, TMEM232, TMEM245, TMEM248, TMEM25, TMEM254, TMEM258, TMEM259, TMEM260, TMEM267, TMEM38B, TMEM39A, TMEM41B, TMEM62, TMEM68, TMEM69, TMEM70, TMEM71,
TMEM79, TMEM87A, TMEM8B, TMEM91, TMEM94, TMF1, TMIGD1, TMIGD2, TMIGD3, TMTC3, TMUB2, TNFAIP3, TNFAIP8, TNFRSF10D, TNFRSF14, TNFRSF1A, TNFSF13, TNFSF13B, TNFSF15, TNFSF8, TNIK, TNIP1, TNK2, TNPO2, TNPO3,
TNRC6A, TNRC6B, TNS2, TNS3, TNS4, TOB1, TOB2, TOE1, TOM1L2, TOMM40, TOP2B, TOR1A, TOX3, TP53, TP53BP1, TP53BP2, TP53TG5, TPD52, TPD52L2, TPMT, TPP1, TPP2, TPR, TPRG1, TRABD2A,
TRAC, TRAF2, TRAF3IP3, TRAFD1, TRAIP, TRAJ7, TRAK2, TRAP1, TRAPPC10, TRAPPC2, TRAPPC2B, TRAPPC2L, TRAPPC3, TRAPPC4, TRAPPC6A, TRAV26-1, TRBV27, TREM1, TREML2, TRGJP1, TRGJP2, TRIB1, TRIM2, TRIM21, TRIM22,
TRIM24, TRIM26, TRIM36, TRIM37, TRIM38, TRIM39, TRIM4, TRIM41, TRIM44, TRIM46, TRIM47, TRIM69, TRIM7, TRIP12, TRIP4, TRMT1, TRMT13, TRMT44, TRMT6, TROAP, TRPM1, TRPT1, TRUB1, TSC22D1, TSGA10,
TSLIG1, TSLIG3A, TSN, TSNAX, TSNAX-DISC1, TSPAN1, TSPAN8, TSPYL1, TSSC4, TSTD3P, TTBK2, TTC14, TTC19, TTC21B, TTC23, TTC31, TTC32, TTC33, TTC38, TTC39C, TTC5, TTC9C, TTLL4, TTLL5, TTLL6,
TTYH1, TTYH2, TTYH3, TUBA1B, TUBA1C, TUBGCP3, TUBGCP5, TUBGCP6, TUFM, TULP3, TUT1, TUT7, TXNDC11, TXNDC16, TXNDC17, TXNIP, TXNRD1, TYSND1, TYW1B, TYW2, TYW5, TZMP1, U2SURP, UBA5, UBA7,
UBAC2, UBALD2, UBAP2, UBAP2L, UBB, UBC, UBE2B, UBE2D3, UBE2F, UBE2F-SCLY, UBE2G1, UBE2K, UBE2N, UBE2Q1, UBE2Q2, UBE2QL1, UBE2R2, UBE2V2, UBL7, UBLCP1, UBN1, UBN2, UBP1, UBQLN1, UBR2,
UBR7, UBXN1, UBXN2A, UBXN4, UBXN6, UBXN7, UCHL5, UCK2, UCKL1, UFM1, UFSP2, UGDH, UGGT1, UGP2, UGT1A8, UHRF2, UIMC1, ULBP3, ULK3, ULK4, UMAD1, UNC119B, UNC45A, UNC80, UNK,
UPK2, UPRT, UQCC1, UQCC4, UQCC6, UQCRB, UQCRC2, UQCRQ, UROS, USB1, USO1, USP15, USP17L18, USP17L23, USP17L24, USP24, USP30, USP32, USP34, USP35, USP36, USP38, USP48, USP49, USP5,
USP51, USP53, USP54, USP7, USP9X, USPL1, UTP11, UTP14A, UTP18, UTP23, UTP25, UTP3, UVRAG, VAC14, VAMP1, VAMP4, VAMP8, VASP, VAV3, VCF1, VCF2, VCP, VCPIP1, VDAC1, VDAC2,
VDAC3, VEZT, VGF, VIM, VKORC1, VMAC, VMP1, VNN3P, VPS11, VPS13D, VPS18, VPS33A, VPS36, VPS41, VPS45, VPS50, VPS51, VPS52, VPS54, VPS8, VPS9D1, VRK3, VSIG10, VWA3B, WAPL,
WARS2, WASF1, WASF2, WASHC2A, WASHC2C, WASHC5, WBP1, WBP11, WBP1L, WBP2, WDPCP, WDR1, WDR11, WDR12, WDR26, WDR27, WDR36, WDR37, WDR4, WDR45, WDR54, WDR55, WDR59, WDR5B, WDR6,
WDR62, WDR73, WDR74, WDR77, WDR81, WDR82, WDR89, WDTC1, WHAMM, WHR1, WIPF1, WIPF2, WNT5B, WRAP53, WRNIP1, WSB1, WSB2, WWP2, XAB2, XKR9, XPC, XPNPEP3, XRCC3, XRCC4, XRCC5,
XRCC6, XRN2, XTBD1, XYLT1, YAE1, YARS1, YBX3, YIPF3, YIPF4, YJU2, YKT6, YME1L1, YOD1, YPEL5, YTHDC1, YTHDC2, YTHDF1, YTHDF2, YWHAB, YWHAE, YWHAZ, YY1, ZAP70, ZAR1L, ZBED11,
ZBED6, ZBTB1, ZBTB10, ZBTB20, ZBTB25, ZBTB3, ZBTB35, ZBTB37, ZBTB41, ZBTB5, ZBTB7B, ZBTB9, ZC2HC1C, ZC3H11A, ZC3H12A, ZC3H12D, ZC3H18, ZC3HC1, ZCCHC8, ZCWPW1, ZDHHC12, ZDHHC16, ZDHHC18, ZDHHC5, ZDHHC9,
ZEB1, ZEB2, ZFAND3, ZFAND4, ZFAND5, ZFAT, ZFC3H1, ZFHX2, ZFP3, ZFP36, ZFP36L1, ZFP62, ZFP91, ZFP91-CNTF, ZFTRAF1, ZFYVE16, ZFYVE19, ZFYVE21, ZFYVE26, ZHX2, ZKSCAN3, ZKSCAN5, ZMAT2, ZMAT3, ZMPSTE24,
ZMYM1, ZMYND12, ZNF100, ZNF101, ZNF136, ZNF143, ZNF17, ZNF174, ZNF181, ZNF184, ZNF185, ZNF19, ZNF20, ZNF200, ZNF207, ZNF215, ZNF217, ZNF219, ZNF223, ZNF226, ZNF227, ZNF25, ZNF251, ZNF260, ZNF263,
ZNF274, ZNF276, ZNF277, ZNF280C, ZNF280D, ZNF283, ZNF292, ZNF296, ZNF3, ZNF317, ZNF319, ZNF320, ZNF324B, ZNF335, ZNF33A, ZNF33B, ZNF346, ZNF350, ZNF354B, ZNF365, ZNF37A, ZNF383, ZNF391, ZNF395, ZNF398,
ZNF408, ZNF410, ZNF417, ZNF420, ZNF425, ZNF431, ZNF432, ZNF438, ZNF444, ZNF462, ZNF470, ZNF473, ZNF48, ZNF484, ZNF493, ZNF497, ZNF501, ZNF507, ZNF512, ZNF514, ZNF518A, ZNF525, ZNF544, ZNF548, ZNF555,
ZNF569, ZNF570, ZNF572, ZNF573, ZNF574, ZNF576, ZNF580, ZNF583, ZNF585A, ZNF585B, ZNF587, ZNF605, ZNF613, ZNF616, ZNF622, ZNF627, ZNF646, ZNF649, ZNF665, ZNF668, ZNF692, ZNF70, ZNF700, ZNF704, ZNF705A,
ZNF718, ZNF726, ZNF761, ZNF766, ZNF771, ZNF774, ZNF775, ZNF776, ZNF785, ZNF786, ZNF789, ZNF79, ZNF808, ZNF814, ZNF821, ZNF831, ZNF846, ZNF860, ZNF865, ZNF875, ZNF880, ZNF93, ZNHIT3, ZNRD2, ZNRF2,
ZP1, ZRANB2, ZRSR2, ZSCAN21, ZSCAN23, ZSCAN32, ZSCAN5A, ZSWIM3, ZW10, ZWILCH, ZYX, ZZZ3
